# endoplasmic reticulum membrane fusion

Organism: Sus scrofa
Source: Gene Ontology annotations
Aspect: biological process
Evidence codes: IBA biological aspect of ancestor; IEA electronic annotation

The joining of 2 or more lipid bilayer membranes that surround the endoplasmic reticulum.

Genes annotated directly (4):
- ATL1 (atlastin GTPase 1): involved in, IEA
- BNIP1 (BCL2 interacting protein 1): involved in, IEA
- VCPIP1 (valosin containing protein interacting protein 1): involved in, IBA
- ATL2 (atlastin GTPase 2): involved in, IEA

Identifier: GO:0016320
Synonyms: ER membrane fusion
Parent terms: is a endoplasmic reticulum organization; is a endoplasmic reticulum membrane organization; is a organelle membrane fusion
